Relations of Homo sapiens ZNF223 in curated interaction databases, through Pathway Commons

ZNF223 interacts with ANKRD52 (IntAct/BioGRID) [PMID 28514442, 33961781]; CABP5 (IntAct/BioGRID) [PMID 32296183]; CARD10 (IntAct/BioGRID) [PMID 32296183]; CCDC136 (BioGRID) [PMID 32296183]; CCNDBP1 (IntAct/BioGRID) [PMID 32296183]; CENPB (IntAct/BioGRID) [PMID 28514442, 33961781]; DCAF1 (BioGRID) [PMID 33961781]; EHMT2 (IntAct/BioGRID) [PMID 28514442, 33961781]; HAUS1 (BioGRID) [PMID 33961781]; HAUS4 (IntAct/BioGRID) [PMID 28514442, 33961781]; HECTD1 (IntAct/BioGRID) [PMID 28514442, 33961781]; HERC1 (IntAct/BioGRID) [PMID 28514442, 33961781]; KRTAP10-7 (IntAct/BioGRID) [PMID 25416956, 31515488]; MDFI (IntAct/BioGRID) [PMID 21516116, 25416956, 31515488, 32296183]; MOK (BioGRID) [PMID 23602568]; MTCL1 (IntAct/BioGRID) [PMID 28514442, 33961781]; NDEL1 (IntAct) [PMID 31413325]; PPM1G (IntAct/BioGRID) [PMID 28514442]; STRIP1 (IntAct/BioGRID) [PMID 28514442]; STRN4 (IntAct/BioGRID) [PMID 28514442, 33961781]; TRIM26 (IntAct/BioGRID) [PMID 28514442, 33961781]; TRIM28 (IntAct/BioGRID) [PMID 28514442, 33961781]; TRIM39 (IntAct/BioGRID) [PMID 28514442, 33961781]; TRIM41 (IntAct/BioGRID) [PMID 28514442, 33961781]; ZC4H2 (IntAct/BioGRID) [PMID 25416956, 31515488].
ZNF223 interacts with ZNF284 (IntAct/BioGRID) [PMID 28514442, 33961781]; ZNF430 (IntAct/BioGRID) [PMID 28514442, 33961781]; ZNF644 (IntAct/BioGRID) [PMID 28514442, 33961781]; ZNF714 (IntAct/BioGRID) [PMID 28514442, 33961781]; ZNF92 (IntAct/BioGRID) [PMID 28514442, 33961781].